# negative regulation of lymphocyte migration

Organism: Sus scrofa
Source: Gene Ontology annotations
Aspect: biological process
Evidence codes: IBA biological aspect of ancestor; IEA electronic annotation

Any process that stops, prevents or reduces the frequency, rate or extent of lymphocyte migration.

Genes annotated directly (3):
- ADTRP (androgen dependent TFPI regulating protein): involved in, IEA
- GCSAM (germinal center associated signaling and motility): involved in, IBA; IEA
- MIA3 (MIA SH3 domain ER export factor 3): involved in, IEA

Further genes annotated to more specific terms (7):
APOD CCL2 CD69 IL27RA KLRK1 LRCH1 PADI2

Identifier: GO:2000402
Parent terms: is a negative regulation of mononuclear cell migration; is a regulation of lymphocyte migration
Regulates: negatively regulates lymphocyte migration
Child terms with annotated genes: negative regulation of lymphocyte chemotaxis (3); negative regulation of T cell migration (4)
